Organism: Homo sapiens
Source: miEAA, TAM Function precursor

microRNAs (2):
hsa-mir-27b, hsa-mir-27a

microRNA set: Cholesterol Esterification
